Organism: Homo sapiens
Source: ChEA3 tissue library, lung
Content: genes co-expressed with the factor in samples of this tissue

Co-expressed genes (300):
ZNF629, SETD1A, AKT1S1, CLPTM1, ZNF205, IER5L, PAK4, FOXD3, TCEA2, ZNF768, FBXL19, UBALD1, CRTC1, SLC4A2, SCAF1, SOX12, ERF, PMPCA, ZNF865, BCL9L, QPCTL, FAM86EP, TRAM1L1, PELP1, PPP1R16A,
NME4, GIPC1, ZNF282, ZSWIM9, CORO6, PTMS, SUPT5H, ACTN4, U2AF2, USP5, SYMPK, HSF1, TAF6, GLIS2, GJD3, RFNG, MEGF8, CTDNEP1, GSK3A, PCNX3, ZFP41, TARBP2, CBX8, CD151, CLUH,
DUS1L, RCC1L, KLF16, NR2F6, DDX54, FAM131C, LTB4R2, TMEM250, SLC1A5, TRAF7, RP11-157G21.2, TMEM51, HNRNPAB, RAB35, LMTK3, MAP2K2, SNRPA, RBM42, MTA1, TKT, GLI4, CNOT3, HGS, ZNF598, ZNF787,
FIZ1, ALDH16A1, RABL6, PCSK4, SMYD5, PRR12, RPTOR, ESRRA, CTC-281F24.5, KLC2, POLDIP2, VPS37D, TNFRSF1A, FITM2, LONP1, GRHPR, CIC, ZCCHC3, NEURL4, ASPHD1, MNT, IQSEC2, ALDH4A1, AGRN, ZNF653,
PTBP1, AHCY, NELFB, MGAT4B, SHC1, ABTB2, SPATA20, ZNF628, ADRA2C, TM9SF1, RCCD1, OPLAH, HNRNPA3P5, FADD, TEX22, TRMT61A, CCDC71, RP11-496I2.5, FBXO17, ALYREF, ETV4, RP11-198M15.1, ODF2, PCF11, QSOX2,
PTDSS2, FBL, TWNK, NECTIN2, BCAN, PTPA, MRPL12, RNF40, SMARCD1, SF3A2, SCRIB, VARS1, OGFOD2, CDR2L, MTX1, ARFGAP1, REPIN1, ATXN2L, MYPOP, PRR22, SLC2A4RG, GAPDHS, KCTD15, NLGN2, IGF2BP1,
MLF2, DYNC2I2, AP3D1, SACK1G, ZNF777, ELOVL5, ISOC2, ANKRD52, AP2A1, DNASE1L2, RP11-145E5.5, NKX6-1, G6PD, NAT14, TSSK5P, PFKP, PFDN6, AP1S1, CCDC86, ECI1, CENPB, ANAPC2, DBNDD1, CIZ1, FASTK,
TOMM40, TFAP2A, RRS1, SLC5A6, HSD17B1P1, RP11-691N7.6, CLASRP, PRMT2IP, KDELR1, TEX261, SIRT6, MAZ, MBLAC1, FBRS, EIF5A, POLRMT, DAGLA, MISP, DLX4, SLC35D1, MCIDAS, KAZALD1, SNORC, GCN1, FZD2,
TOR4A, MAP3K10, REXO4, IPO4, MC1R, CAPN15, EI24, IHO1, TMEM259, PRRC2A, SHB, NSUN3, RP11-146E13.5, DVL2, RAI1, GFER, FSCN2, ULK1, SLC16A13, PCGF2, ATXN7L3, KREMEN2, WDR24, MAU2, LA16C-60H5.7,
BBC3, RNF2P1, PRPF19, SMAD3, ISL2, SPINDOC, SOCS7, KRT18, PLCD3, HNRNPUL1, RNF26, RNF123, OR1F1, MARS1, GTF2F1, DNAJC11, TRAP1, FOXL2, NMT1, TELO2, EHMT2, NSMCE1, NCOR2, KRT8P12, RUSF1,
RANGAP1, NPLOC4, LAMA5, RUVBL2, SAMD4B, NPM3, ZMYND19, KMT2B, DHX37, SLC33A2, ALDH3B1, TNFAIP1, GATA4, MEN1, SENP3, MAN1B1, SNF8, CUEDC1, HCN2, EDC4, TAF15, CPSF1, CHERP, BCL2L12, CPSF1P1,
RHOV, EPHA2, POLD1, ATP2A2, GGN, TRIM16, METTL25B, REEP4, TMEM132A, BAG6, CCDC97, AJM1, TPRN, MRM1, DAG1, FAF2, SLC7A5, ATG101, SART1, NDOR1, IRF2BP1, PYCR1, B4GALNT1, PES1, LRP11

Transcription factor: SIX5 (SIX homeobox 5)
